Organism: Mus musculus
Source: Enrichr library MGI Mammalian Phenotype Level 4 2024
Set type: genes associated with a phenotype
Resource: http://www.informatics.jax.org/

Genes (15):
Trim45, Pdzk1, MORC2, Coro1c, Chtop, Cog6, Crim1, Chst11, Setd5, H13, Polb, Psph, Adamts3, Prmt7, Rpgrip1l

Set: Abnormal Vitelline Vein Connection MP:0013859
